Disease: striatonigral degeneration
Species: Drosophila melanogaster
Database: Alliance of Genome Resources disease annotations
Description: A sporadic neurodegenerative disease with onset in middle-age characterized clinically by Parkinsonian features (e.g., MUSCLE RIGIDITY; HYPOKINESIA; stooped posture) and HYPOTENSION. This condition is considered a clinical variant of MULTIPLE SYSTEM ATROPHY. Pathologic features include a prominent loss of neurons in the zona compacta of the SUBSTANTIA NIGRA and PUTAMEN. (From Adams et al., Principles of Neurology, 6th ed, p1075-6)
Identifier: DOID:4751
Synonyms: striatonigral atrophies; striatonigral atrophy; striatonigral degenerations
Parent terms: is a multiple system atrophy
Evidence codes: IEA electronic annotation

Associated genes (2):
- CG5608 (uncharacterized protein): implicated via orthology, IEA based on VAC14 (Hsa), VAC14 (Sce)
- Nup62 (Nucleoporin 62kD): implicated via orthology, IEA based on NUP62 (Hsa)
